Gene list: Retrotransposon Ty1 A, N-terminal
Species: Saccharomyces cerevisiae
Database: YeastEnrichr library InterPro Domains 2019
Set type: genes whose proteins contain a domain or belong to a family

Genes (88):
TY2A-DR3, TY1A-MR2, TY1B-LR2, TY2B-OR2, TY2B-LR1, TY1B-ER2, TY1B-H, TY1A-H, TY1B-ER1, TY2B-DR1, TY1A-OL, TY1B-JR2, TY2A-GR1, TY1A-JR2, TY1A-JR1, TY2A-DR1, TY1A-DR1, TY2A-LR2, TY1A-ER1, TY1B-NL1, TY1A-GR3, TY1B-DR5, TY1B-LR3, TY2A-F, TY1A-BR,
TY1A-DR6, TY1B-PL, TY1B-ML1, TY1B-PR1, TY1B-NL2, TY1B-BL, TY2B-DR2, TY2B-C, TY1A-A, TY1B-OR, TY1A-LR3, TY1B-JR1, TY1A-DR4, TY1A-PR3, TY1B-DR6, TY1B-GR3, TY2A-DR2, TY2A-LR1, TY1A-NL2, TY1A-ER2, TY1B-DR3, TY2A-GR2, TY1A-ML2, TY1A-PR1, TY2B-GR1,
TY1B-LR1, TY1B-PR3, TY1A-BL, TY1A-GR1, TY2A-B, TY1B-PR2, TY1A-MR1, TY1A-PR2, TY2B-F, TY1A-NL1, TY2A-C, TY1A-PL, TY2A-OR2, TY2B-OR1, TY1B-GR1, TY2B-LR2, TY1B-MR2, TY1B-MR1, TY1B-DR1, TY2B-B, TY1A-DR3, TY1A-LR1, TY1A-LR4, TY1A-ML1, TY1A-DR2,
TY1B-GR2, TY1A-DR5, TY1B-OL, TY1B-ML2, TY2B-GR2, TY1A-LR2, TY2A-OR1, TY2B-DR3, TY1A-GR2, TY1B-DR4, TY1B-BR, TY1B-LR4, TY1A-OR
